Organism: Homo sapiens
Source: TFLink, small- and large-scale evidence

Targets (571):
AARS2, ABCB6, ADGRV1, ADRA1A, AFMID, AGFG2, AHCTF1, AIRIM, ALG10, ALG8, ANKRD24, ANLN, ANP32E, AP4M1, APLF, APOBEC3B, ARHGAP11A, ARHGAP19, ARHGEF39, ARID3B, ARX, ASF1B, ASPM, ATAD2, ATAD3A,
ATAD3B, ATAD5, ATL2, ATP2A1, AURKB, BAMBI, BHLHE22, BIRC5, BLM, BMPR1B, BORA, BRCA1, BRCA2, BRD8, BRD9, BRIP1, BUB1, BUB1B, C19orf48P, C1orf159, C1orf35, C1QTNF6, C21orf58, C2orf69, C3orf38,
C5orf34, C6orf141, C7orf57, C8orf33, C9orf43, CACNB4, CCDC12, CCDC150, CCDC18, CCHCR1, CCNA2, CCNB2, CCNE1, CDC20, CDC23, CDC25A, CDC25C, CDC6, CDCA2, CDCA3, CDCA5, CDCA7, CDCA8, CDH11, CDIN1,
CDK1, CDKN2A, CDKN2C, CDKN2D, CDKN3, CENPA, CENPE, CENPF, CENPI, CENPK, CENPN, CENPO, CENPP, CENPQ, CENPS, CENPS-CORT, CENPW, CENPX, CEP128, CEP152, CEP192, CEP295, CEP43, CEP55, CEP57,
CEP89, CHD7, CHEK2, CHTF18, CIP2A, CIT, CKAP2L, CKAP5, CKS1B, CLIC1, CLVS2, CMC2, CMSS1, COG1, COX8A, CR1L, CTCF, CTXND1, DBF4B, DCAF16, DDIAS, DDX24, DEPDC1, DGCR8, DIAPH3,
DKK2, DLEU1, DLGAP5, DLX1, DLX6, DNA2, DNAAF10, DNMT3B, DOLPP1, DTL, DTNA, DUT, DZIP3, E2F1, E2F2, E2F3, E2F8, ECT2, EDC3, EIF2AK3, EIF3F, ELMOD1, EMC3, EMC4, EME1,
EMX1, EMX2, ENTREP2, EOMES, EPHA5, EPOR, ERCC6L, ERG, ERI2, ESCO2, ESPL1, ESRRG, EVX2, EXO1, FAAP24, FADS2, FAM110A, FAM111A, FAM222A, FAM47E, FAM53C, FAM76B, FANCB, FANCC, FANCD2,
FANCI, FANCM, FBXL20, FBXL5, FBXL9P, FBXO15, FBXO48, FBXO5, FEN1, FERRY3, FEZF1, FHL1, FIRRM, FKBP3, FKBP5, FOXA1, FOXG1, FOXI3, FOXM1, FOXN2, GATA2, GATA3, GATM, GEN1, GFI1,
GFRA2, GINS1, GINS2, GINS3, GLB1L3, GOLT1B, GPR19, GPSM2, GTSE1, GUCY1B1, H2AC11, H2AX, H2AZ1, H2AZ2, H2BC11, H2BC13, H3C1, HASPIN, HAUS8, HCN3, HEY2, HHIP, HJURP, HMGB1, HMGB2,
HMGB3, HMMR, HNRNPAB, HNRNPD, HOXA3, HOXB3, HOXB4, HOXC6, HOXD11, HOXD12, HPGD, HPSE2, HROB, HSCB, HYAL2, IER5L, IFI27L1, IFT80, IGF2BP1, INCENP, ING2, INTS12, INTS14, INTS7, IPO11,
IQGAP3, ISL2, ITGAE, KCNMB4, KCTD9, KIAA1143, KIF14, KIF15, KIF18B, KIF20A, KIF20B, KIF22, KIF23, KIF2C, KIFC1, KLHL12, KMT5A, KMT5C, KNL1, KNTC1, KPNA2, LARP7, LENG1, LGR5, LHX1,
LHX6, LHX8, LIN28B, LIN9, LMF2, LRRC14, LRRC45, LRRC49, LSM5, LTN1, MAD2L1, MAEA, MALT1, MAP3K11, MAP3K7, MASTL, MCIDAS, MCM10, MCM3, MCM5, MCM6, MCM7, MCM8, MECOM, MELK,
METTL18, METTL4, MIS18A, MIS18BP1, MKI67, MLLT1, MMUT, MND1, MNS1, MOSPD2, MRPL13, MRPL27, MRPL45, MRPL57, MSH5, MTAP, MTBP, MTFR2, MTHFD1, MXD3, MYBL1, MYBL2, MYO9B, MZT1, NAP1L4,
NCAPD3, NCAPG, NCAPG2, NCAPH, NCAPH2, NDC80, NEK2, NEMP1, NET1, NEU1, NEUROG2, NFATC2IP, NKX3-2, NOL8, NOLC1, NPAS3, NR2E1, NR5A2, NRN1, NSD2, NUCKS1, NUDCD2, NUDT15, NUDT2, NUF2,
NUP107, NUP37, OBI1, OCC1, OSTM1, P2RX2, PARP2, PARPBP, PAX5, PAX6, PBK, PCLAF, PCNT, PCOLCE2, PEX19, PGK1, PHOX2B, PIAS1, PIMREG, PITX1, PLCXD1, PLK1, PLK4, PNO1, POC1A,
POLD1, POLD3, POLE, POLE3, POLG, POLQ, POU4F1, PPIH, PPWD1, PRC1, PRCP, PRDM13, PRIM2, PROKR1, PRR11, PSMC3IP, PTRHD1, PTTG1, PXMP2, QPCTL, RAD18, RAD51, RAD51AP1, RAD51B, RAD54L,
RAD9B, RBL1, RBM15, RBM42, RCC1, RCCD1, RDM1, RECQL, RECQL4, REXO5, RFC3, RFC4, RFC5, RFWD3, RFX2, RGS5, RHNO1, RMI2, RNASEH2A, RNF220, RPA1, RPL39L, RPS20, RPUSD1, RRM1,
RRM2, RSRC1, RSRC2, RTKN2, RTTN, RUNX3, SACK1D, SASS6, SATB2, SBSPON, SETD5, SFRP2, SGO1, SGO2, SH3GL1, SHC1, SHCBP1, SHQ1, SIM1, SKA1, SKA2, SKA3, SKOR2, SLBP, SLC24A1,
SLC30A3, SLC35B1, SLFN11, SLU7, SMC2, SMC4, SMC6, SMYD4, SNCA, SNRPD2, SOWAHA, SP4, SPAG5, SPAG6, SPC24, SPC25, STIL, STXBP5L, SYCE2, SYCP2L, TACC3, TAL1, TBC1D31, TBR1, TCEA1,
TCERG1, TCF19, TDP1, TDRKH, TEDC1, TEDC2, TENT5B, THAP10, THAP8, THBS4, TICRR, TIMM21, TK1, TLX2, TLX3, TMED5, TMEFF2, TMEM129, TMEM208, TMEM216, TMEM245, TMEM255B, TMEM258, TMEM97, TMOD1,
TNKS, TOP1, TOP2A, TOPBP1, TRAIP, TRIM36, TRIM59, TRIP13, TRMT13, TRMT6, TROAP, TTF2, TTK, TULP3, UBE2C, UBE2T, UBE3D, UHRF1, ULBP1, UNG, USP5, VGLL2, VPS26B, VPS29, VRK1,
VSNL1, WDR62, WEE1, WNK1, WRAP73, XPO1, XRCC2, XRCC3, YME1L1, ZAR1L, ZBED11, ZFPL1, ZFYVE21, ZGRF1, ZIK1, ZNF100, ZNF107, ZNF138, ZNF273, ZNF331, ZNF367, ZNF43, ZNF430, ZNF486, ZNF492,
ZNF519, ZNF530, ZNF66, ZNF678, ZNF682, ZNF687, ZNF688, ZNF689, ZNF695, ZNF718, ZNF724, ZNF726, ZNF730, ZNF732, ZNF736, ZNF738, ZNF785, ZNF90, ZW10, ZWINT, ZYG11A

Transcription factor: HSD17B8 (hydroxysteroid 17-beta dehydrogenase 8)
